Organism: Xenopus laevis
Source: Alliance of Genome Resources disease annotations
Evidence codes: IEA electronic annotation

Associated genes (2):
- ganab.L (glucosidase II alpha subunit L homeolog): implicated via orthology, IEA based on GANAB (Hsa)
- ganab.S (glucosidase II alpha subunit S homeolog): implicated via orthology, IEA based on GANAB (Hsa)

Disease: polycystic kidney disease 3
A autosomal dominant polycystic kidney disease that has material basis in autosomal dominant inheritance of mutation in the GANAB gene on chromosome 11q12.3.
Identifier: DOID:0110860
Synonyms: adult polycystic kidney disease, type 3; adult polycystic kidney disease, type III; APKD3; PKD3; polycystic kidney disease 3 with or without polycystic liver disease
Parent terms: is a autosomal dominant polycystic kidney disease
